Set: BL703 (TBK1)
Species: Homo sapiens
Database: Harmonizome dataset NURSA Protein Complexes
Set type: protein complex
Association: protein-protein complex associations by identification of protein in complex recovered using IP-MS
Measurement: protein complex by immuno-precipitation followed by mass spectrometry

Genes (217):
PDE3A, MTHFD1, EIF4G1, MAST2, TUBB6, PNO1, DDX52, LRRC40, PSMB3, DSG1, UBA1, RAB1A, MYO1D, NASP, QARS, EPHA5, EEF2, DIAPH1, CAPZB, HNRNPM, CCT6A, PSMD7, LRPPRC, TRIM28, KPNA2,
EHD2, ACTB, BAG6, ACTBL2, SART3, HSP90B1, EIF3K, CPT1A, HUWE1, AP2B1, KARS1, PSMA5, RAB1B, PKM, CDC27, MAGED2, ARL1, C2CD5, ELOC, PSMC6, GPI, RPLP2, ATP6V1D, CDC16, NUCLEOLIN,
BCOR, RIC8A, RPS4X, CLASP1, STAT3, NOP9, SH3GLB2, POLD1, HSPA5, FLII, RAB33B, HSPA1B, RNF166, XPO1, CCT8, NUP93, RPS27A, GAPVD1, LDHA, DNAH14, CCT6B, PSMA1, CLTC, PCBP2, AKAP13,
HNRNPK, DDX19A, PATL1, PSME4, MYL6, AP3S1, RPL18, ALDOA, HSPA4, EXOSC10, PCMT1, CSE1L, ECHDC1, PRDX2, AZI2, POLR3A, MRPS28, TUBB, CAD, TUBA1B, KIF11, EIF4A2, SEC16A, RIMKLA, AP1S1,
EPM2A, EEF1A2, MARS1, CUL4A, TTC21B, PLIN3, ARHGEF2, NCOR1, PGK1, EIF3B, RRM2, JUP, EPRS1, RARS1, AP2A1, HNRNPAB, KPNB1, RIMKLB, EEF1G, EIF3CL, NELFCD, IPO5, DDB1, PSMC5, HSP90AA1,
RUVBL2, ACLY, TKT, TUBB4B, CUL5, CCT4, PCMTD1, RRN3, KIF15, IARS1, PSME3, VCP, NUP160, YBX1, PRKAA1, GCC1, ELP1, CCT5, CLASP2, DUSP6, PCBP1, PUM1, CCT2, ATP6AP2, TBK1,
CNOT10, TCP1, H2AC8, GOLGA1, TANC2, PSMC2, PDXDC1, HSPB1, HSPD1, CCT7, IQGAP1, PCMTD2, DUSP9, CCAR2, RIN1, FASN, SQSTM1, EIF3A, PDCD6IP, SMARCAD1, EIF3F, RBM39, TANK, PPIA, HSP90AB1,
TBC1D15, PALLD, TNK1, PABPC1, SPAG5, CNOT1, CPS1, HSPA6, SRP14, LRRFIP1, EPHA4, MAP7, KPNA1, NOP58, NUP107, EEF1A1, USO1, YKT6, COPZ1, TUBA3E, HSPA8, NR3C1, HSD17B10, MYH9, PSMD3,
PPARGC1A, HNRNPU, TPR, ACTC1, BIN3, GAPDH, HRNR, FIRRM, MCM7, GNL3L, EIF4A3, GBF1, PFKP, TBC1D9B, MYL3, CCT3, TUBB3
